GO term: inositol monophosphate 1-phosphatase activity
Species: Rattus norvegicus
Database: Gene Ontology annotations
Description: Catalysis of the reaction: 1D-myo-inositol 1-phosphate + H2O = myo-inositol + phosphate.
Identifier: GO:0008934
Parent terms: is a inositol monophosphate phosphatase activity
Aspect: molecular function
Evidence codes: IBA biological aspect of ancestor; IDA direct assay; IEA electronic annotation; ISO sequence orthology

Genes annotated directly (2):
- Impa1 (inositol monophosphatase 1): enables, IDA PMID:9462881; IBA; IEA; ISO
- Impa2 (inositol monophosphatase 2): enables, IBA; ISO
